TMEM61 (Homo sapiens): relations recorded in curated interaction databases

TMEM61 interacts with ADRB2 (IntAct) [PMID 32814053]; DMWD (IntAct) [PMID 32814053]; FGFR3 (IntAct) [PMID 32814053]; FKBP1A (IntAct) [PMID 32814053]; GRIN2C (IntAct) [PMID 32814053]; GRN (IntAct) [PMID 32814053]; GSN (IntAct) [PMID 32814053]; HSPA2 (IntAct) [PMID 32814053]; KIF1B (IntAct) [PMID 32814053]; RNF11 (IntAct) [PMID 32814053]; SARS1 (IntAct) [PMID 32814053]; SPRED1 (IntAct) [PMID 32814053]; TSC1 (IntAct) [PMID 32814053]; UBQLN1 (IntAct) [PMID 32814053]; WFS1 (IntAct) [PMID 32814053]; YAP1 (IntAct/BioGRID) [PMID 35044719].